Organism: Homo sapiens
Source: GenCC gene-disease validity submissions

Genes (2):
- IL7R (interleukin 7 receptor): definitive (autosomal recessive, Ambry Genetics); definitive (autosomal recessive, ClinGen) PMID:7964471 PMID:8415665; strong (autosomal recessive, Labcorp Genetics (formerly Invitae)) PMID:9068311 PMID:9843216; strong (autosomal recessive, PanelApp Australia) PMID:7964471 PMID:9843216
- PTPRC (protein tyrosine phosphatase receptor type C): moderate (autosomal recessive, Ambry Genetics); definitive (autosomal recessive, ClinGen) PMID:1380033 PMID:2550143; strong (autosomal recessive, Labcorp Genetics (formerly Invitae)) PMID:8334701 PMID:8666928

Disease: immunodeficiency 104
Identifier: MONDO:0012163
